# positive regulation of multicellular organismal process

Organism: Homo sapiens
Source: Harmonizome dataset GO Biological Process Annotations
Set type: biological process
Association: gene-biological process associations from curated gene annotations
Measurement: association by literature curation

Any process that activates or increases the frequency, rate or extent of an organismal process, any of the processes pertinent to the function of an organism above the cellular level; includes the integrated processes of tissues and organs. (Gene Ontology, GO_0051240)

Genes (1198):
AAMP, ABCA7, ABL1, ABL2, ACACB, ACIN1, ACSL6, ACTR3, ACVR1, ACVR1B, ACVR2A, ACVR2B, ACVRL1, ADA, ADAM17, ADAM8, ADAM9, ADCYAP1, ADD1, ADGRA2, ADGRL1, ADIPOQ, ADK, ADM, ADM2,
ADORA2B, ADORA3, ADRA1A, ADRA1B, ADRA2A, ADRA2B, ADRA2C, ADRB1, ADRB2, ADRB3, AFAP1L2, AGGF1, AGPAT1, AGPAT2, AGRN, AGT, AGTR2, AIF1, AIM2, AKAP6, AKIRIN2, AKT1, ALB, ALOX12, ALOX12B,
ALOX15B, AMELX, AMIGO1, AMOT, AMOTL1, AMTN, ANAPC2, ANGPT1, ANGPT2, ANGPT4, ANGPTL3, ANGPTL4, ANKRD1, ANKRD42, ANKRD54, ANO6, ANXA3, AP3B1, AP3D1, APOA2, APOA5, APOC2, APOE, APOH, AQP1,
ARFGEF2, ARHGAP35, ARHGDIA, ARHGEF2, ARNT, ARSB, ARX, ASB4, ASCL1, ASIC2, ASPA, ASPM, ASXL2, ATF1, ATF2, ATF4, ATG5, ATG7, ATOH1, ATP11C, ATP1A1, ATP2A1, ATP2A2, ATP6AP1, ATP6AP2,
ATP8A2, ATRAID, ATXN1L, AURKA, AVIL, AVP, AVPR1A, AVPR1B, AVPR2, AXIN2, AXL, AZU1, B4GALT1, BAD, BAMBI, BASP1, BAX, BBS2, BBS4, BCAR1, BCAS3, BCL10, BCL2, BCL3, BCL6,
BCL9L, BDNF, BEND6, BIN1, BMAL1, BMP1, BMP10, BMP2, BMP4, BMP5, BMP6, BMP7, BMP8A, BMPR1A, BMPR1B, BMPR2, BRCA1, BRINP1, BRINP2, BRINP3, BTG1, BTK, C1QBP, C1QTNF1, C1QTNF3,
C3, C3AR1, C5, C6, CA2, CACNA2D2, CADM1, CALCA, CAMK1, CAMK1D, CAMK2B, CAMK2D, CAMP, CAPN7, CAPRIN1, CAPRIN2, CARD11, CARD8, CARD9, CARMIL2, CARTPT, CASP1, CASP5, CASP8, CAV1,
CBFA2T2, CBLB, CBLN1, CBLN2, CCBE1, CCL11, CCL19, CCL2, CCL20, CCL24, CCL3, CCM2L, CCN1, CCN2, CCNB1, CCND1, CCR1, CCR2, CCR3, CCR7, CD101, CD14, CD2, CD24, CD27,
CD274, CD276, CD28, CD34, CD36, CD38, CD3E, CD4, CD40, CD40LG, CD46, CD58, CD74, CD80, CD83, CD86, CDC20, CDC50A, CDH4, CDK1, CDKL3, CDKL5, CDON, CEBPA, CEBPB,
CEBPG, CELF1, CFTR, CGAS, CHD7, CHI3L1, CHIA, CHRM3, CHUK, CIB1, CITED2, CLCF1, CLEC4E, CLEC5A, CLEC6A, CLEC9A, CLIC1, CLIC5, CLU, CMA1, CNR1, CNTN1, COBL, COL1A1, CPB2,
CPEB3, CPS1, CRB2, CRCP, CREB1, CREBBP, CRH, CRIPTO, CRP, CRTAM, CRX, CSF1, CSF1R, CSF2, CSF3, CTHRC1, CTNNB1, CTNNBIP1, CTSH, CUL7, CUX1, CUX2, CX3CL1, CX3CR1, CXCL12,
CXCL8, CXCR2, CXCR4, CYB5D2, CYBA, CYP1B1, CYP26B1, CYP27B1, CYSLTR1, CYSLTR2, DAB1, DAB2, DAB2IP, DBH, DCC, DCSTAMP, DCT, DDAH1, DDIT3, DDR2, DDX3X, DDX41, DHX36, DHX58, DHX9,
DICER1, DIO3, DISC1, DIXDC1, DLX5, DMRT1, DMRT2, DMRTA2, DMTN, DNMT3B, DPYSL3, DRD2, DRD3, DRD4, DSCAM, DTX4, DUOXA1, DVL1, EBI3, ECM1, ECT2, EDN1, EDN2, EDN3, EDNRA,
EDNRB, EFNB2, EGF, EGFR, EGR1, EGR3, EIF2AK2, EIF2AK3, ELANE, ELL3, ENC1, ENG, ENPP4, EP300, EPB41L5, EPHA1, EPHA3, EPHA4, EPHB1, EPHB2, EPHB3, EPHX2, EPO, EPX, ERAP1,
ERBB4, EREG, ETS1, ETV5, EXOSC3, EZH2, F12, F2, F2R, F2RL1, F3, F7, FADD, FAM20C, FBN2, FBXW8, FCER1A, FCER1G, FCN1, FES, FEZ1, FEZF1, FEZF2, FFAR2, FFAR3,
FGA, FGB, FGF1, FGF10, FGF16, FGF18, FGF2, FGF3, FGF7, FGF8, FGF9, FGFR1, FGFR2, FGFR4, FGG, FGR, FIG4, FKBP1B, FLT1, FLT3LG, FLT4, FN1, FOS, FOXA1, FOXA2,
FOXC1, FOXC2, FOXD1, FOXJ1, FOXO3, FOXP1, FOXP2, FOXP3, FOXS1, FRS2, FSHB, FST, FYN, FZD3, FZD5, GAL, GALR1, GAS6, GATA1, GATA2, GATA3, GATA4, GATA6, GCNT2, GDF2,
GDF5, GDF6, GDF7, GDNF, GDPD5, GFAP, GH1, GHR, GHRH, GHRHR, GHRL, GHSR, GJA1, GJA5, GLI2, GLI3, GLIPR2, GLMN, GNAS, GOLGA4, GPAM, GPC1, GPER1, GPIHBP1, GPLD1,
GPM6B, GPR21, GPR37L1, GPR68, GPRASP3, GPRC5B, GREM1, GRM5, GSK3A, GSK3B, GSTO1, GSX2, HAND2, HAP1, HAX1, HBEGF, HCAR2, HCRT, HDAC2, HDAC6, HDAC7, HDAC9, HEG1, HES1, HEY1,
HEY2, HEYL, HGF, HHLA2, HIF1A, HIF1AN, HILPDA, HIPK1, HIPK2, HLA-DPA1, HLA-DPB1, HLA-E, HLA-G, HLX, HMG20B, HMGB2, HMGCR, HMOX1, HOXA11, HOXA5, HOXB7, HOXC11, HOXD11, HOXD3, HPN,
HPSE, HRC, HRG, HRH1, HRH2, HSF1, HSPB1, HSPD1, HTR2A, HTR2B, HYAL1, HYAL2, ICAM1, ID2, ID4, IDO1, IFI16, IFIH1, IFITM1, IFNAR1, IFNG, IFNL1, IGF1, IHH, IKBKB,
IKBKG, IKZF1, IL10, IL12A, IL12B, IL12RB1, IL12RB2, IL13, IL15, IL17A, IL17B, IL17C, IL17F, IL17RA, IL17RC, IL18, IL18R1, IL1A, IL1B, IL1RAPL1, IL2, IL20, IL20RB, IL21, IL23A,
IL23R, IL26, IL27, IL27RA, IL2RA, IL3, IL33, IL33R, IL34, IL36A, IL36B, IL36G, IL36R, IL4, IL4R, IL5, IL6, IL6R, IL6ST, IL7, IL7R, IL9, ILK, INHA, INHBA,
INHBB, INPP5K, INS, INSL3, IQGAP3, IRAK3, IRF1, IRF3, IRF4, IRF5, IRF7, IRF8, IRX3, ISG15, ISL1, ISLR2, IST1, ITCH, ITGA2, ITGA3, ITGB1, ITGB1BP1, ITGB2, ITGB3, ITPKA,
ITPKB, JAG1, JAK2, JUN, JUND, KATNB1, KCNQ1, KCTD11, KDF1, KDM1A, KDR, KIDINS220, KIT, KITLG, KL, KLF10, KMT2E, KNG1, KRT17, LBP, LCK, LEF1, LEP, LGR4, LHX1,
LIF, LIG4, LIMK1, LIN28A, LIPG, LOXL2, LPAR1, LPAR3, LRG1, LRP6, LRP8, LRRC4B, LRRFIP1, LSM14A, LTA, LTB, LTBP3, LTF, LTK, LURAP1, LYN, MACF1, MACROH2A1, MACROH2A2, MAGED1,
MAGI2, MALT1, MAN2A1, MAP1B, MAP3K7, MAPK13, MAPK14, MAPK8, MAPK8IP3, MAPK9, MAPT, MARK2, MAVS, MC4R, MECP2, MED1, MEF2C, MEGF8, MEN1, MESP1, MET, METRN, METRNL, MIA3, MIF,
MKKS, MKX, MMD, MMD2, MMP9, MOB2, MRE11, MRTFB, MSX2, MTDH, MTPN, MYB, MYC, MYD88, MYDGF, MYF5, MYF6, MYOCD, MYOD1, MYOG, MYRF, N4BP2L2, NAP1L2, NCKAP1L, NCMAP,
NCOA1, NCOA3, NDEL1, NDNF, NDRG4, NEFL, NEGR1, NELL1, NEURL1, NEUROD1, NEUROD2, NEUROG1, NEUROG2, NEUROG3, NFAM1, NFATC4, NFE2L2, NFKB1, NFKB2, NFKBIA, NFKBIB, NGF, NGFR, NIPBL, NKAP,
NKX2-2, NKX2-5, NKX3-1, NKX6-1, NKX6-2, NLGN1, NLGN2, NLGN3, NLRP1, NLRP10, NLRP12, NLRP2, NLRP3, NLRP4, NMU, NOD1, NOD2, NODAL, NOG, NOS1, NOS2, NOS3, NOTCH1, NOX1, NPNT,
NPPA, NPPB, NPPC, NPR1, NPTN, NPY2R, NR1H2, NR2C2, NR2E1, NR5A1, NRCAM, NRG1, NRP1, NRP2, NRXN1, NRXN3, NSD2, NSMF, NTF3, NTN1, NTRK1, NTRK2, NTRK3, NUMB, NUMBL,
OBSL1, OCSTAMP, OGT, OLFM1, OLIG2, OMA1, OPRM1, OR51E2, OSR1, OSR2, OTP, OTX2, OXT, OXTR, P2RX7, P2RY1, P2RY2, PACSIN1, PAEP, PAFAH1B1, PAK3, PALM, PANX1, PARD3, PARK7,
PAX2, PAX6, PAX8, PAXIP1, PCID2, PDCD2, PDCD6, PDCL3, PDE3A, PDE4B, PDE4D, PDE5A, PDGFA, PDGFB, PDGFRB, PDLIM7, PDPN, PELI1, PF4, PFN1, PGF, PHOX2B, PIK3R1, PIK3R6, PKDCC,
PLA2G6, PLAG1, PLAT, PLCB1, PLCG1, PLEK, PLG, PLK5, PLXNB1, PLXNB2, PNP, POLR1C, POLR1D, POLR2E, POLR2F, POLR2H, POLR2K, POLR2L, POLR3A, POLR3B, POLR3C, POLR3D, POLR3F, POLR3G, POLR3GL,
POLR3H, POLR3K, POR, POU1F1, POU3F2, PPARD, PPARG, PPARGC1A, PPARGC1B, PPIB, PPM1F, PPP1R16B, PPP2R3C, PPP3CA, PRDM1, PRG2, PRG3, PRKCA, PRKCB, PRKCE, PRKCH, PRKCI, PRKCQ, PRKCZ, PRKD1,
PRKD2, PRKDC, PROK2, PROM1, PROX1, PRPF19, PSEN1, PSEN2, PTGER3, PTGER4, PTGIS, PTGS2, PTH, PTK2B, PTK6, PTK7, PTPRD, PTPRJ, PTPRM, PYCARD, PYDC1, RAB11A, RAB25, RAB7B, RAB8B,
RACK1, RAG2, RAMP2, RAP1A, RAPGEF1, RAPGEF2, RAPGEF3, RARA, RARB, RB1, RBM19, RBPJ, RCOR1, REL, RELA, RELN, RET, RETN, RFX3, RGCC, RGS14, RGS2, RGS6, RHOA, RHOB,
RIGI, RIPK1, RIPK2, RIPK3, RLN2, RND2, RNF10, RNF112, RNF135, ROBO1, ROBO2, RORA, RPS19, RPS27A, RPS6KB1, RRAS, RREB1, RSAD2, RUNX1, RUNX2, RYR2, SAA1, SALL1, SART1, SASH1,
SASH3, SCAMP5, SCARB1, SCARF1, SCIN, SCN1B, SCN3B, SCPEP1, SCX, SELP, SEMA3A, SEMA4D, SEMA5A, SEMA7A, SERP1, SERPINB3, SERPINB7, SERPINE1, SERPINE2, SERPINF1, SERPINF2, SETX, SEZ6, SFN, SFRP2,
SFRP4, SGIP1, SHANK1, SHANK3, SHH, SHOX2, SIRT2, SIX1, SIX4, SKIL, SLC11A1, SLC22A5, SLC27A1, SLC6A3, SLC9A1, SLIT2, SMAD1, SMAD2, SMAD3, SMAD4, SMAD5, SMAP1, SMARCD3, SMO, SMURF2,
SNAI1, SNW1, SNX3, SNX4, SOCS5, SOD1, SOX10, SOX11, SOX17, SOX2, SOX5, SOX6, SOX8, SOX9, SPAG9, SPARC, SPEN, SPHK1, SPON2, SPP1, SPRY1, SPTBN4, SRC, SRF, SRGAP2C,
SRPX2, SRSF6, SRY, SS18L1, STAR, STAT5A, STAT5B, STAT6, STING1, STK11, STK25, STMN2, SUCO, SULF1, SULF2, SYK, SYNDIG1, SYTL2, TAC1, TAC4, TACR1, TACR2, TACR3, TAL1, TBC1D23,
TBK1, TBX1, TBX18, TBX2, TBX20, TBX21, TBX5, TBXA2R, TBXAS1, TCF12, TCF3, TCF4, TEAD3, TEK, TENM3, TENM4, TESC, TESPA1, TFAP2A, TFRC, TGFB1, TGFB1I1, TGFB2, TGFB3, TGFBR2,
TGIF1, THBD, THBS1, THBS2, THPO, TIAM1, TICAM1, TIGIT, TIMP2, TIRAP, TLE6, TLR1, TLR2, TLR3, TLR4, TLR5, TLR6, TLR7, TLR8, TLR9, TMBIM1, TMEM100, TMEM64, TMEM79, TMF1,
TMIGD2, TNF, TNFAIP3, TNFRSF11A, TNFRSF12A, TNFRSF13C, TNFRSF14, TNFRSF1A, TNFRSF8, TNFSF11, TNFSF13, TNFSF15, TNFSF4, TNFSF9, TNR, TOB2, TP63, TP73, TPM1, TRADD, TRAF2, TRAF6, TRDN, TREX1, TRIM15,
TRIM16, TRIM21, TRIM32, TRIM56, TRIM67, TRPC3, TRPV2, TSPO, TUSC2, TUT4, TWF2, TWIST1, TXK, UBA52, UBB, UBC, UBE2V2, UCN, USF1, USP2, UTS2, UTS2R, VAMP7, VAMP8, VASH2,
VDR, VEGFA, VEGFC, VIL1, VIP, VLDLR, VNN1, VTCN1, VWC2, VWC2L, WASF3, WNT1, WNT10B, WNT11, WNT2, WNT2B, WNT3, WNT3A, WNT4, WNT5A, WNT6, WNT7A, WNT7B, WT1, WWTR1,
XBP1, XCL1, XRCC2, XRCC4, XRCC5, XRCC6, YAP1, YBX3, ZAP70, ZBP1, ZBTB1, ZBTB16, ZBTB46, ZEB1, ZFPM1, ZFPM2, ZHX3, ZNF16, ZNF335, ZNF488, ZNF580, ZNF703, ZP3

Link: http://amigo.geneontology.org/amigo/term/GO:0051240
